# GO0030010 establishment of cell polarity

Organism: Mus musculus
Source: miEAA, miRWalk GO mature

microRNAs (12):
mmu-let-7b-5p mmu-miR-133a-3p mmu-miR-7b-5p mmu-miR-324-3p mmu-miR-15a-5p mmu-miR-223-3p mmu-miR-1a-3p mmu-miR-30e-5p mmu-miR-17-5p mmu-miR-541-5p mmu-miR-758-3p mmu-miR-425-5p
